GOBP_CARDIAC_NEURAL_CREST_CELL_DEVELOPMENT_INVOLVED_IN_OUTFLOW_TRACT_MORPHOGENESIS
Mus musculus, MSigDB 2026.2.Mm, GO biological process

cardiac neural crest cell development involved in outflow tract morphogenesis

Exact source: GO:0061309

Members (14):
- Hand2 (heart and neural crest derivatives expressed 2)
- Edn1 (endothelin 1)
- Folr1 (folate receptor alpha)
- Mir452 (microRNA 452)
- Bmp7 (bone morphogenetic protein 7)
- Ednra (endothelin receptor type A)
- Bmp4 (bone morphogenetic protein 4)
- Hes1 (hes family bHLH transcription factor 1)
- Cdc42 (cell division cycle 42)
- Twist1 (twist basic helix-loop-helix transcription factor 1)
- Pitx2 (paired-like homeodomain transcription factor 2)
- Sema3c (sema domain, immunoglobulin domain (Ig), short basic domain, secreted, (semaphorin) 3C)
- Jag1 (jagged 1)
- Dicer1 (dicer 1, ribonuclease type III)
